Gene list: Inwardly rectifying K+ channels
Species: Homo sapiens
Database: Harmonizome dataset Reactome Pathways 2014
Link: http://www.reactome.org/PathwayBrowser/#/R-HSA-1296065
Set type: pathway

Genes (31):
- ABCC8 (ATP binding cassette subfamily C member 8)
- ABCC9 (ATP binding cassette subfamily C member 9)
- GABBR1 (gamma-aminobutyric acid type B receptor subunit 1)
- GABBR2 (gamma-aminobutyric acid type B receptor subunit 2)
- GNB1 (G protein subunit beta 1)
- GNB2 (G protein subunit beta 2)
- GNB3 (G protein subunit beta 3)
- GNG10 (G protein subunit gamma 10)
- GNG12 (G protein subunit gamma 12)
- GNG2 (G protein subunit gamma 2)
- GNG3 (G protein subunit gamma 3)
- GNG4 (G protein subunit gamma 4)
- GNG5 (G protein subunit gamma 5)
- GNG7 (G protein subunit gamma 7)
- GNG8 (G protein subunit gamma 8)
- GNGT1 (G protein subunit gamma transducin 1)
- GNGT2 (G protein subunit gamma transducin 2)
- KCNJ1 (potassium inwardly rectifying channel subfamily J member 1)
- KCNJ10 (potassium inwardly rectifying channel subfamily J member 10)
- KCNJ11 (potassium inwardly rectifying channel subfamily J member 11)
- KCNJ12 (potassium inwardly rectifying channel subfamily J member 12)
- KCNJ14 (potassium inwardly rectifying channel subfamily J member 14)
- KCNJ15 (potassium inwardly rectifying channel subfamily J member 15)
- KCNJ16 (potassium inwardly rectifying channel subfamily J member 16)
- KCNJ2 (potassium inwardly rectifying channel subfamily J member 2)
- KCNJ3 (potassium inwardly rectifying channel subfamily J member 3)
- KCNJ4 (potassium inwardly rectifying channel subfamily J member 4)
- KCNJ5 (potassium inwardly rectifying channel subfamily J member 5)
- KCNJ6 (potassium inwardly rectifying channel subfamily J member 6)
- KCNJ8 (potassium inwardly rectifying channel subfamily J member 8)
- KCNJ9 (potassium inwardly rectifying channel subfamily J member 9)
